Organism: Schizosaccharomyces pombe
Source: PomBase single-locus phenotype annotations

Genes whose perturbation gives this phenotype (1):
- ctr4 (Cu(2+) transporter complex subunit Ctr4): ctr4delta (deletion, cell growth assay) PMID:28191457

Phenotype: prion formation
A cell phenotype observed in the vegetative growth phase of the life cycle in which a soluble protein forms prions, by refolding and assembling into highly ordered, self-propagating detergent- and protease-resistant polymers. Phenotypes associated with prions are inherited in a non-Mendelian manner.
Identifier: FYPO:0005977
Synonyms: prion formation during vegetative growth
Parent terms: is a abnormal vegetative cell phenotype
